Gene set: mantle zone of the PBC
Species: Mus musculus (genes given as human orthologs)
Database: Harmonizome dataset Allen Brain Atlas Adult Mouse Brain Tissue Gene Expression Profiles
Set type: tissue
Association: gene-tissue associations by differential expression of gene across tissues
Measurement: gene expression by in situ hybridization

High expression (121):
- H2BW2 (H2B.W histone 2)
- ITGA8 (integrin subunit alpha 8)
- IL12A (interleukin 12A)
- FAM120C (family with sequence similarity 120 member C)
- S100A13 (S100 calcium binding protein A13)
- CCDC17 (coiled-coil domain containing 17)
- ZCCHC4 (zinc finger CCHC-type containing 4)
- MAPKAPK3 (MAPK activated protein kinase 3)
- C8G (complement C8 gamma chain)
- KRT39 (keratin 39)
- LILRB4 (leukocyte immunoglobulin like receptor B4)
- STBD1 (starch binding domain 1)
- PAX5 (paired box 5)
- TAMM41 (TAM41 mitochondrial translocator assembly and maintenance homolog)
- BTNL9 (butyrophilin like 9)
- HMGCLL1 (3-hydroxy-3-methylglutaryl-CoA lyase like 1)
- TMEM117 (transmembrane protein 117)
- MYO1E (myosin IE)
- RPGRIP1L (RPGRIP1 like)
- FAM47A (family with sequence similarity 47 member A)
- ASGR2 (asialoglycoprotein receptor 2)
- CRYGB (crystallin gamma B)
- TTC16 (tetratricopeptide repeat domain 16)
- DNHD1 (dynein heavy chain domain 1)
- OCRL (OCRL inositol polyphosphate-5-phosphatase)
- SCRT2 (scratch family transcriptional repressor 2)
- PHF1 (PHD finger protein 1)
- PLPP4 (phospholipid phosphatase 4)
- WASHC4 (WASH complex subunit 4)
- SMAD9 (SMAD family member 9)
- OAS2 (2'-5'-oligoadenylate synthetase 2)
- UGT2A2 (UDP glucuronosyltransferase family 2 member A2)
- PPEF1 (protein phosphatase with EF-hand domain 1)
- RWDD2A (RWD domain containing 2A)
- SPX (spexin hormone)
- METTL16 (methyltransferase 16, RNA N6-adenosine)
- OPTC (opticin)
- FTO (FTO alpha-ketoglutarate dependent dioxygenase)
- CERS1 (ceramide synthase 1)
- SIMC1 (SUMO interacting motifs containing 1)
- ME1 (malic enzyme 1)
- LRRC43 (leucine rich repeat containing 43)
- MNX1 (motor neuron and pancreas homeobox 1)
- RPS4Y1 (ribosomal protein S4 Y-linked 1)
- WDPCP (WD repeat containing planar cell polarity effector)
- TTLL10 (tubulin tyrosine ligase like 10)
- USP35 (ubiquitin specific peptidase 35)
- SLC6A2 (solute carrier family 6 member 2)
- HPSE (heparanase)
- MSANTD1 (Myb/SANT DNA binding domain containing 1)
- HIGD1A (HIG1 hypoxia inducible domain family member 1A)
- CCL28 (C-C motif chemokine ligand 28)
- DRD5 (dopamine receptor D5)
- HTRA4 (HtrA serine peptidase 4)
- RPS8 (ribosomal protein S8)
- AMIGO3 (adhesion molecule with Ig like domain 3)
- CASP9 (caspase 9)
- TSEN15 (tRNA splicing endonuclease subunit 15)
- NT5C1A (5'-nucleotidase, cytosolic IA)
- RPS18 (ribosomal protein S18)
- WDR54 (WD repeat domain 54)
- COXFA4L2 (cytochrome c oxidase hypoxia associated subunit FA4L2)
- RGS17 (regulator of G protein signaling 17)
- SQLE (squalene epoxidase)
- SETD1A (SET domain containing 1A, histone lysine methyltransferase)
- CYTH4 (cytohesin 4)
- PCM1 (pericentriolar material 1)
- LARP4 (La ribonucleoprotein 4)
- CFAP410 (cilia and flagella associated protein 410)
- FIRRM (FIGNL1 interacting regulator of recombination and mitosis)
- ZNF688 (zinc finger protein 688)
- BBS9 (Bardet-Biedl syndrome 9)
- TTC21A (tetratricopeptide repeat domain 21A)
- CYSRT1 (cysteine rich tail 1)
- APOH (apolipoprotein H)
- PCDHGC4 (protocadherin gamma subfamily C, 4)
- FEN1 (flap structure-specific endonuclease 1)
- CFDP1 (chromatin remodeling protein CFDP1)
- SLC29A2 (solute carrier family 29 member 2)
- AIDA (axin interactor, dorsalization associated)
- SERPINE2 (serpin family E member 2)
- FAAP24 (FA core complex associated protein 24)
- CBFB (core-binding factor subunit beta)
- PSMB9 (proteasome 20S subunit beta 9)
- MAB21L4 (mab-21 like 4)
- PCSK6 (proprotein convertase subtilisin/kexin type 6)
- CYTH3 (cytohesin 3)
- POGLUT1 (protein O-glucosyltransferase 1)
- SH2D6 (SH2 domain containing 6)
- IFT43 (intraflagellar transport 43)
- MCOLN3 (mucolipin TRP cation channel 3)
- GJD3 (gap junction protein delta 3)
- TTC1 (tetratricopeptide repeat domain 1)
- HNRNPR (heterogeneous nuclear ribonucleoprotein R)
- PDRG1 (p53 and DNA damage regulated 1)
- TCP11X2 (t-complex 11 family, X-linked 2)
- PTH (parathyroid hormone)
- KCNK5 (potassium two pore domain channel subfamily K member 5)
- RTKN2 (rhotekin 2)
- STYXL2 (serine/threonine/tyrosine interacting like 2)
- C6orf163 (chromosome 6 open reading frame 163)
- PEG3 (paternally expressed 3)
- NAE1 (NEDD8 activating enzyme E1 subunit 1)
- DNAI2 (dynein axonemal intermediate chain 2)
- TMX4 (thioredoxin related transmembrane protein 4)
- IRX4 (iroquois homeobox 4)
- B3GALNT2 (beta-1,3-N-acetylgalactosaminyltransferase 2)
- RPAIN (RPA interacting protein)
- EN1 (engrailed homeobox 1)
- EPHB1 (EPH receptor B1)
- FIGNL1 (fidgetin like 1)
- EYA3 (EYA transcriptional coactivator and phosphatase 3)
- JAG2 (jagged canonical Notch ligand 2)
- AFF4 (ALF transcription elongation factor 4)
- KIF16B (kinesin family member 16B)
- PAQR6 (progestin and adipoQ receptor family member 6)
- DUSP22 (dual specificity phosphatase 22)
- RPS26 (ribosomal protein S26)
- B3GNT5 (UDP-GlcNAc:betaGal beta-1,3-N-acetylglucosaminyltransferase 5)
- FCHSD1 (FCH and double SH3 domains 1)
- CALCB (calcitonin related polypeptide beta)

Low expression (148):
MAGT1, TMEM160, A3GALT2, ZDHHC4, ARL14, SERP1, OR2T6, EMCN, TAPBPL, CLEC4G, MKRN1, NDC80, CABP2, ITIH1, DEFB116, MPG, TGM6, LTF, VPS16, CYP3A5, EBP, CIAO3, RFC4, ANXA13, CINP,
EEFSEC, SETDB2, C14orf39, STMND1, PPEF2, WDR86, C1QTNF7, L3HYPDH, SECTM1, ARHGAP30, ARL15, CLDN6, TWF2, CCDC182, RCC1L, EFCAB7, PIGW, DENND10, ADAM21, UQCRQ, CCS, KRT8, OR4C45, PLEK, KLRG1,
THPO, VPS4A, SURF6, CXCL17, SEC63, HGFAC, AZIN1, ACOT8, ZNF616, TRIB3, PRRX1, ZNF623, FTCD, PRDM9, SOCS6, AP5M1, TIPE1, HTR3A, EAF2, GP6, HSD3B7, OR56A3, TMEM248, FANCE, CENPO,
PATE2, RNF224, ALG9, ZNF507, RPL3L, TRPM6, BLOC1S3, SLC35D4, HYAL3, KRT15, KDF1, TAF7L, SLC4A1, TOP3B, ABCF1, SULT1C2, PAH, DHFR, GASK1A, RAD51AP1, TERB1, WDR36, ERCC8, SLC25A32, GBP7,
TRAM2, GALC, DDN, CHST4, NPBWR1, NUP155, DPM3, IL18BP, SPRYD4, ATAD2, LMO7, ATP10B, LAIR1, NMT2, XKR8, FREY1, CTSK, FANCB, GNRHR, MESP1, UGT3A1, NEURL4, TICAM1, INMT, ST6GALNAC2,
DMBT1, NEURL2, ISY1-RAB43, COA8, MGAT1, ERN2, IL6R, ZPLD1, NAA60, VMA22, OR2T1, TIMM22, ADAM11, HAO2, LBR, CFAP74, CD226, ZBED3, ARHGAP25, ALPI, FARS2, GTF3C5, HTR2B
